Organism: Homo sapiens
Source: miEAA, NPInter mature

microRNAs (16):
hsa-miR-1229-3p, hsa-miR-1252-5p, hsa-miR-1827, hsa-miR-184, hsa-miR-185-3p, hsa-miR-29a-3p, hsa-miR-29b-2-5p, hsa-miR-29c-3p, hsa-miR-3126-3p, hsa-miR-3138, hsa-miR-423-3p, hsa-miR-497-3p, hsa-miR-548b-3p, hsa-miR-762, hsa-miR-769-3p, hsa-miR-940

microRNA set: SCAMP5
